Organism: Schizosaccharomyces pombe
Source: Gene Ontology annotations
Aspect: cellular component
Evidence codes: IDA direct assay; IEA electronic annotation

Genes annotated directly (4):
- rpt2: part of, IDA PMID:9325304
- rpn12: part of, IEA
- mts4: part of, IDA PMID:9325304
- rpn8: part of, IEA

Further genes annotated to more specific terms (18):
dss1, nas2, rpn10, rpn11, rpn1301, rpn1302, rpn2, rpn3, rpn501, rpn502, rpn6, rpn7, rpn9, rpt1, rpt3, rpt4, rpt5, rpt6

GO term: proteasome regulatory particle
A multisubunit complex, which caps one or both ends of the proteasome core complex. This complex recognizes and unfolds ubiquitinated proteins, and translocates them to the proteasome core complex.
Identifier: GO:0005838
Synonyms: PA700-dependent proteasome activator
Parent terms: is a protein-containing complex; part of proteasome accessory complex
Child terms with annotated genes: proteasome regulatory particle, base subcomplex (10); proteasome regulatory particle, lid subcomplex (13)
